# Reduced muscle 2,4-dienoyl-CoA reductase activity

Organism: Homo sapiens
Source: Human Phenotype Ontology gene annotations

Diminished activity of the enzyme 2,4-dienoyl-CoA reductase in muscle tissue.

Genes with this phenotype in their diseases (1):
- NADK2 (NAD kinase 2, mitochondrial): progressive encephalopathy with leukodystrophy due to DECR deficiency (OMIM:616034, 1/1)

Identifier: HP:0034918
Synonyms: Muscle biopsy: 2,4-dienoyl-CoA reductase activity low
Parent terms: is a Abnormal enzyme activity in muscle tissue
